GO term: positive regulation of cytosolic calcium ion concentration
Species: Rattus norvegicus
Database: Gene Ontology annotations
Description: Any process that increases the concentration of calcium ions in the cytosol.
Identifier: GO:0007204
Synonyms: cytosolic calcium ion concentration elevation; elevation of calcium ion concentration in cytosol; elevation of cytosolic calcium ion concentration
Parent terms: is a regulation of biological quality
Child terms with annotated genes: positive regulation of calcium ion transport into cytosol (17); calcium ion transport into cytosol (10); positive regulation of cytosolic calcium ion concentration involved in egg activation (1); positive regulation of presynaptic cytosolic calcium concentration (1)
Aspect: biological process
Evidence codes: IBA biological aspect of ancestor; IDA direct assay; IEA electronic annotation; IGI genetic interaction; IMP mutant phenotype; ISO sequence orthology; ISS sequence or structural similarity

Genes annotated directly (111):
- Adcy8 (adenylate cyclase 8): involved in, IMP PMID:21046358
- Adcyap1 (adenylate cyclase activating polypeptide 1): involved in, IDA PMID:18198219
- Adm (adrenomedullin): involved in, IDA PMID:17446268
- Adra1a (adrenoceptor alpha 1A): involved in, IMP PMID:17588332; IBA
- Adra1b (adrenoceptor alpha 1B): involved in, IDA PMID:12054611; IBA
- Agt (angiotensinogen): involved in, IDA PMID:24036592
- Agtr1a (angiotensin II receptor, type 1a): involved in, IBA; ISO
- Avp (arginine vasopressin): involved in, IMP PMID:17877638
- Avpr1a (arginine vasopressin receptor 1A): involved in, IMP PMID:12088846; IBA
- Avpr1b (arginine vasopressin receptor 1B): involved in, IMP PMID:17877638; IBA
- Bdkrb2 (bradykinin receptor B2): involved in, IMP PMID:15576455
- C3ar1 (complement C3a receptor 1): involved in, IDA PMID:15292245; IBA
- C5 (complement C5): involved in, IDA PMID:9272704
- C5ar1 (complement C5a receptor 1): involved in, IDA PMID:15292245; IDA PMID:9272704; IDA PMID:9464523; IBA
- Cacna1a (calcium voltage-gated channel subunit alpha1 A): acts upstream of or within, ISO | involved in, ISS; ISO
- Cacna1g (calcium voltage-gated channel subunit alpha1 G): involved in, IMP PMID:11577029; IMP PMID:18759855
- Calcr (calcitonin receptor): acts upstream of or within, ISO | involved in, IBA; ISO
- Cav3 (caveolin 3): involved in, IMP PMID:16318846
- Cckar (cholecystokinin A receptor): involved in, IDA PMID:18776046
- Ccl3 (C-C motif chemokine ligand 3): involved in, IDA PMID:10466578
- Ccr10 (C-C motif chemokine receptor 10): acts upstream of or within, ISO | involved in, IBA
- Ccr5 (C-C motif chemokine receptor 5): involved in, IMP PMID:23999490; IBA
- Ccr6 (C-C motif chemokine receptor 6): involved in, IMP PMID:19233848; IBA
- Ccr8 (C-C motif chemokine receptor 8): involved in, IEA; IBA
- Cd24 (CD24 molecule): involved in, ISS; ISO; ISS PMID:2153173; ISS PMID:8223854
- Cd38 (CD38 molecule): involved in, IMP PMID:18719074
- Cd52 (CD52 molecule): involved in, IBA; ISO
- Crhr1 (corticotropin releasing hormone receptor 1): involved in, IMP PMID:16513211; IMP PMID:18209484
- Cxcl1 (C-X-C motif chemokine ligand 1): involved in, IDA PMID:10975996
- Cxcl2 (C-X-C motif chemokine ligand 2): involved in, IDA PMID:10975996
- Cxcl3 (C-X-C motif chemokine ligand 3): involved in, IDA PMID:10975996
- Cxcr2 (C-X-C motif chemokine receptor 2): involved in, IDA PMID:10975996; IBA
- Cxcr3 (C-X-C motif chemokine receptor 3): involved in, IDA PMID:10825390; IBA
- Dlg4 (discs large MAGUK scaffold protein 4): involved in, IMP PMID:20531396
- Edn1 (endothelin 1): involved in, IDA PMID:18288637
- Ednra (endothelin receptor type A): involved in, IDA PMID:1849646
- Ednrb (endothelin receptor type B): involved in, IDA PMID:2175397
- Eif5a (eukaryotic translation initiation factor 5A): involved in, IMP PMID:20930373
- Epor (erythropoietin receptor): involved in, IDA PMID:7684373
- Esr1 (estrogen receptor 1): involved in, IDA PMID:15705806
- F2rl1 (F2R like trypsin receptor 1): involved in, ISS; IEA; ISO
- Ffar1 (free fatty acid receptor 1): involved in, ISS; IBA; ISO
- Ffar4 (free fatty acid receptor 4): involved in, IBA; IEA; ISO
- Fkbp1b (FKBP prolyl isomerase 1B): acts upstream of or within, ISO | involved in, IDA PMID:9013543; IEA
- Fzd2 (frizzled class receptor 2): involved in, IDA PMID:12471263
- Galr1 (galanin receptor 1): involved in, IEA
- Galr2 (galanin receptor 2): involved in, IDA PMID:15471987; IEA
- Gata1 (GATA binding protein 1): involved in, IMP PMID:22390417
- Gata2 (GATA binding protein 2): involved in, IMP PMID:22390417
- Gck (glucokinase): involved in, IDA PMID:17360975
- Ghrh (growth hormone releasing hormone): involved in, IDA PMID:12213318; IMP PMID:18363807
- Ghrl (ghrelin and obestatin prepropeptide): involved in, IDA PMID:11756331
- Gipr (gastric inhibitory polypeptide receptor): involved in, IDA PMID:8243312
- Gja1 (gap junction protein, alpha 1): involved in, IMP PMID:22577485
- Gna13 (G protein subunit alpha 13): involved in, IMP PMID:9092554
- Gnat2 (G protein subunit alpha transducin 2): involved in, IDA PMID:12917372
- Gnb1 (G protein subunit beta 1): involved in, IMP PMID:9092554
- Gng3 (G protein subunit gamma 3): involved in, IMP PMID:9092554
- Grin1 (glutamate ionotropic receptor NMDA type subunit 1): involved in, IDA PMID:20813147
- Grin2a (glutamate ionotropic receptor NMDA type subunit 2A): involved in, IDA PMID:20813147
- Grm5 (glutamate metabotropic receptor 5): involved in, IMP PMID:28096465
- Hcrt (hypocretin neuropeptide precursor): involved in, IDA PMID:15858425
- Hrh3 (histamine receptor H3): involved in, IMP PMID:17350613
- Hrh4 (histamine receptor H4): involved in, IEA
- Htr2a (5-hydroxytryptamine receptor 2A): involved in, IMP PMID:20531396; IDA PMID:20717650
- Il1b (interleukin 1 beta): involved in, IDA PMID:12213318
- Il2 (interleukin 2): involved in, IDA PMID:11907831
- Itgav (integrin subunit alpha V): involved in, IDA PMID:17072743
- Itpr1 (inositol 1,4,5-trisphosphate receptor, type 1): involved in, IMP PMID:15911880; IMP PMID:24814243
- Itpr3 (inositol 1,4,5-trisphosphate receptor, type 3): involved in, IDA PMID:11788349; IDA PMID:17320950; IDA PMID:17373911
- Jak2 (Janus kinase 2): involved in, IMP PMID:16597920
- Jak3 (Janus kinase 3): involved in, IMP PMID:16371324
- Kdr (kinase insert domain receptor): involved in, IMP PMID:18221855
- Kiss1 (KiSS-1 metastasis-suppressor): involved in, IDA PMID:17532794
- Lrp1 (LDL receptor related protein 1): involved in, IMP PMID:18321860
- Lrp6 (LDL receptor related protein 6): involved in, IMP PMID:20404321
- Mchr1 (melanin-concentrating hormone receptor 1): involved in, IMP PMID:10559938
- Nmb (neuromedin B): involved in, IDA PMID:8532598
- Nmu (neuromedin U): involved in, IDA PMID:28874765
- Npff (neuropeptide FF-amide peptide precursor): involved in, IDA PMID:11024015
- Nptn (neuroplastin): involved in, IDA PMID:21480899
- Npy2r (neuropeptide Y receptor Y2): involved in, IDA PMID:17143304
- Oxt (oxytocin/neurophysin I prepropeptide): involved in, IDA PMID:10497238
- Oxtr (oxytocin receptor): involved in, IMP PMID:10497238; IBA
- P2ry1 (purinergic receptor P2Y1): involved in, IMP PMID:19373936; IDA PMID:20847060
- P2ry2 (purinergic receptor P2Y2): involved in, IMP PMID:19155635
- Pik3cg (phosphatidylinositol-4,5-bisphosphate 3-kinase, catalytic subunit gamma): involved in, IMP PMID:11266463
- Pkd1 (polycystin 1, transient receptor potential channel interacting): involved in, IMP PMID:16952559
- Pla2g6 (phospholipase A2 group VI): involved in, IMP PMID:21178110
- Plcg2 (phospholipase C, gamma 2): involved in, IMP PMID:11507089
- Pmch (pro-melanin-concentrating hormone): involved in, IDA PMID:10559938
- Prkg1 (protein kinase cGMP-dependent 1): involved in, IMP PMID:8706897
- Ptger3 (prostaglandin E receptor 3): acts upstream of or within, ISO | involved in, IMP PMID:8743550; IBA; IEA
- Pth1r (parathyroid hormone 1 receptor): involved in, IDA PMID:1313566
- Ptk2b (protein tyrosine kinase 2 beta): involved in, IMP PMID:11739373
- Ric3 (RIC3 acetylcholine receptor chaperone): acts upstream of or within, IGI with UniProtKB:Q9GZZ6 PMID:18420419; IGI with UniProtKB:Q9UGM1 PMID:18420419
- Selenot (selenoprotein T): involved in, IMP PMID:18198219; IMP PMID:26779623
- Slc8a1 (solute carrier family 8 member A1): involved in, IMP PMID:16679322
- Spink1 (serine peptidase inhibitor, Kazal type 1): involved in, IDA PMID:1594624
- Tac1 (tachykinin, precursor 1): involved in, IDA PMID:18634782; IBA; IEA; ISO
- Tac4 (tachykinin precursor 4): involved in, IBA; ISO
- Tacr1 (tachykinin receptor 1): involved in, IMP PMID:17435548; IMP PMID:21777465; IEA; ISO
- Tbxa2r (thromboxane A2 receptor): involved in, IDA PMID:7635958; IBA
- Trhr (thyrotropin releasing hormone receptor): involved in, IDA PMID:12023974
- Trpc5 (transient receptor potential cation channel, subfamily C, member 5): involved in, IMP PMID:22764246
- Trpc6 (transient receptor potential cation channel, subfamily C, member 6): acts upstream of or within, ISO | involved in, IDA PMID:11788346; IMP PMID:22764246
- Trpm4 (transient receptor potential cation channel, subfamily M, member 4): involved in, IMP PMID:23081848
- Trpv1 (transient receptor potential cation channel, subfamily V, member 1): involved in, IDA PMID:18480286
- Trpv4 (transient receptor potential cation channel, subfamily V, member 4): involved in, IDA PMID:20650893; IEA; ISO
- Uts2 (urotensin 2): involved in, IDA PMID:18082287
- Uts2r (urotensin 2 receptor): involved in, IMP PMID:15549273

Genes annotated directly: involved in, IBA (28):
Ackr2 Ackr3 Adra1d Agtr1b Avpr2 C5ar2 Ccr1l1 Ccr2 Ccr3 Ccr7 Ccr9 Ccrl2 Cmklr1 Cx3cr1 Cxcr1 Cxcr4 Cxcr5 Fpr1 Fpr2 Fpr2l1 Fpr2l3 Ptgdr Ptgdrl1 Ptger1 Ptger2
Ptger4 Ptgfr Ptgir

Genes annotated directly: involved in, IEA; ISO (4):
Calca Plcz1 Cxcl17 Npy

Genes annotated directly: acts upstream of or within, ISO (9):
Jph2, Ccl28, Abl1, Trpc2, Gpr6, Chrna9, Chrna10, Abl2, Xndc1n

Genes annotated directly: involved in, ISO (14):
Swap70 Ccr1 Cxcl13 Cacna1c Sppl3 C1qtnf1 Kng1 Ccl2 Cd55 Gpr35 Glp1r Hmgb1 Mir199a2 Ccl1

Genes annotated directly: involved in, ISS; ISO (8):
F2r, Cib2, Adcy5, Gper1, Cckbr, Cd36l1, LOC134486712, Cd36

Further genes annotated to more specific terms (23):
- Gimap5 (GTPase, IMAP family member 5)
- Bak1 (BCL2-antagonist/killer 1)
- Lhcgr (luteinizing hormone/choriogonadotropin receptor)
- P2rx7 (purinergic receptor P2X 7)
- Cacna1i (calcium voltage-gated channel subunit alpha1 I)
- Cdk5 (cyclin-dependent kinase 5)
- Cacna2d1 (calcium voltage-gated channel auxiliary subunit alpha2delta 1)
- Bax (BCL2 associated X, apoptosis regulator)
- Cd4 (Cd4 molecule)
- Trpv5 (transient receptor potential cation channel, subfamily V, member 5)
- Adcyap1r1 (ADCYAP receptor type I)
- Cacnb3 (calcium voltage-gated channel auxiliary subunit beta 3)
- Asph (aspartate-beta-hydroxylase)
- Pla2g1b (phospholipase A2 group IB)
- Bmp4 (bone morphogenetic protein 4)
- Slc8a2 (solute carrier family 8 member A2)
- Oga (O-GlcNAcase)
- Ryr2 (ryanodine receptor 2)
- Cav1 (caveolin 1)
- Akap5 (A-kinase anchoring protein 5)
- P2rx4 (purinergic receptor P2X 4)
- Trpc3 (transient receptor potential cation channel, subfamily C, member 3)
- Slc8a3 (solute carrier family 8 member A3)
